GO term: L-threonine metabolic process
Species: Candida parapsilosis CDC317
Database: Gene Ontology annotations
Description: The chemical reactions and pathways involving threonine (2-amino-3-hydroxybutyric acid), a polar, uncharged, essential amino acid found in peptide linkage in proteins.
Identifier: GO:0006566
Synonyms: threonine metabolism
Parent terms: is a proteinogenic amino acid metabolic process
Aspect: biological process
Evidence codes: IEA electronic annotation

Genes annotated directly (1):
- THR1 (homoserine kinase): acts upstream of or within, IEA
